autosomal recessive distal hereditary motor neuronopathy 7
Xenopus laevis, Alliance of Genome Resources disease annotations

An autosomal recessive distal hereditary motor neuronopathy characterized by onset of lower leg weakness in the first decade and that has material basis in homozygous or compound heterozygous mutation in the VWA1 gene on chromosome 1p36.

Identifier: DOID:0081426
Synonyms: distal hereditary motor neuropathy, autosomal recessive 7; hereditary motor neuropathy with myopathic features; HMNMYO; HMNR7
Parent terms: is a autosomal recessive distal hereditary motor neuronopathy; is a muscular dystrophy
Evidence codes: IEA electronic annotation

Associated genes (2):
- vwa1.L (von Willebrand factor A domain containing 1 L homeolog): implicated via orthology, IEA based on VWA1 (Hsa)
- vwa1.S (von Willebrand factor A domain containing 1 S homeolog): implicated via orthology, IEA based on VWA1 (Hsa)
